Organism: Mus musculus
Source: DoRothEA, low-confidence levels D and E
Confidence scale: A (highest, curated) to E (lowest, predicted from motifs or co-expression)

Confidence E, positive mode of regulation (635):
1700088E04Rik, 1700113H08Rik, 6820408C15Rik, Abca6, Abca9, Abcd4, Abra, Abtb3, Acrv1, Acsm4, Adam33, Adamts10, Adamts17, Adcy4, Adcy7, Add3, Adgra2, Adgrb1, Adgrg2, Adgrl1, Adpgk, Ahr, Aimp1, Akap9, Alox12,
Ankrd13d, Anks4b, Ap1b1, Ap1g2, Apom, Arap3, Arhgap25, Arhgef17, Arhgef25, Arhgef28, Arl10, Art4, Asb14, Asb2, Atl3, Atp1b2, Atp6v1b1, Atp7b, B3galnt1, Bbs1, BC034090, Bcl2l13, Blk, Bmpr1b, Brinp2,
Bst2, Bzw2, C1qtnf6, Cacnb3, Cadm3, Capn11, Capn3, Carmil2, Ccdc152, Ccdc181, Ccdc81, Ccdc88b, Ccdc88c, Ccl12, Ccl8, Ccm2l, Ccnb1ip1, Ccr5, Cd34, Cd9, Cdh10, Cdhr1, Cenph, Cenpt, Cep135,
Cep350, Cer1, Cfap65, Cfap91, Chd3, Chd7, Chsy1, Ciita, Ckmt1, Clcn5, Cldn23, Clec2d, Clec2e, Clec2g, Clec2h, Clec2i, Clec9a, Clint1, Clip3, Clstn3, Cnmd, Cntnap3, Cntrob, Col17a1, Col5a1,
Colgalt2, Commd8, Coxfa4l2, Cpeb1, Cpne1, Cpne4, Cpt1c, Cpxm2, Cracr2b, Crb1, Crocc, Crygs, Csgalnact1, Csnk1a1, Ctse, Cyp4a10, Cyp4a30b, Cyp4a31, Cyp4a32, Cyth3, Czib, D630003M21Rik, Dapk1, Dcbld1, Ddx17,
Ddx42, Dennd2a, Dffb, Dgke, Dio2, Dipk2b, Dixdc1, Dlg4, Dnajc21, Dnmt3a, Doc2a, Dock2, Dock7, Dpep2, Dpp10, Dtx3, Dzank1, Efemp2, Egfl8, Egflam, Egln2, Eid3, Eif2ak4, Elmo1, Elp1,
Eml5, Eny2, Epm2a, Epor, Eqtn, Erc2, Erich3, Etfa, Ezh1, Fam162b, Fam186b, Fas, Fbxo30, Fbxo7, Fhl1, Fmnl3, Fmo1, Frmd7, Frrs1, Fryl, Frzb, Gab3, Gabbr1, Galnt16, Gc,
Gcc1, Gcm1, Gdf11, Gdpd3, Gdpd5, Gimap1, Gip, Glis2, Glis3, Glt8d2, Glyctk, Gmeb1, Gnas, Gnb3, Golga4, Golm1, Gpbp1, Gpm6b, Gpr161, Gpr162, Gpsm1, Greb1, Gria2, Gstk1, Gucy2c,
Gzmk, H2ap, Hace1, Heg1, Heph, Hesx1, Higd2a, Hipk1, Hmox2, Hook1, Hoxa2, Hoxa3, Hoxa4, Hoxa5, Hoxb2, Hoxb4, Hoxb5, Hoxb6, Hoxb7, Hoxc4, Hrnr, Iffo1, Ifi208, Ifi213, Ifi214,
Il19, Il1f10, Il22ra1, Impg2, Inppl1, Ints3, Ipcef1, Ipo11, Iqsec1, Irf4, Irf9, Isyna1, Jam2, Jtb, Kank1, Kcnd1, Kcnt2, Kctd10, Kctd6, Kctd7, Kif20b, Kif3a, Kif5b, Klf8, Klhl14,
Klhl3, Klhl31, Klhl33, Klrb1, Klrb1a, Klrb1b, Klrb1c, Klrb1f, Lair1, Lgi4, Lix1, Loxl3, Lpar5, Lpar6, Lpcat4, Lrrc66, Macrod2, Mak, Map3k12, Map4k2, Mapk10, Mapk12, Mapk15, Marchf9, Marveld1,
Mbnl2, Med19, Mex3b, Mgam, Mgst1, Mical1, Mid2, Mill1, Mill2, Mitf, Mllt6, Mlxip, Mobp, Morn5, Mroh6, Mroh7, Mrpl51, Ms4a14, Ms4a3, Ms4a4a, Msto1, Mthfd2l, Mtif3, Mtmr2, Musk,
Mvb12b, Mxra8, Mybbp1a, Mycbp2, Myh7b, Myo15b, Myo3b, Myom3, Naa40, Naalad2, Nat1, Nat2, Nat3, Nav2, Ncapd2, Nck1, Neb, Neil1, Nek3, Nf1, Nfatc4, Ngly1, Nhsl3, Nipal2, Nkx2-1,
Nlgn2, Nlrp1a, Nlrp1b, Nol4l, Nop14, Npdc1, Npr2, Nqo2, Nr1d1, Nr1h3, Nrbp1, Nt5c1b, Ntan1, Ntm, Ntng1, Ntrk2, Numb, Nup214, Nyap1, Nynrin, Oaz3, Obscn, Olfm3, Opa3, Or10x1,
Or10x4, Or2a20, Or2a51, Or2a57, Or5h17, Or5h18, Or5h19, Or5h22, Or5h23, Or5h25, Or5h26, Or5m9, Or5m9b, Or6k4, Osbpl7, Oscp1, Otx2, Pacs2, Pam, Papln, Pbrm1, Pbx2, Pcdh11x, Pcdh18, Pced1b,
Pcx, Pde4a, Pdgfrb, Pear1, Pgr, Phf19, Picalm, Piwil2, Pla2g2e, Pla2r1, Plcg1, Plekhf1, Plekhg5, Plekhh2, Pln, Plxdc1, Plxnb1, Pmepa1, Pnma8b, Pou2f1, Pou5f1, Ppef1, Ppm1m, Prcd, Prdm8,
Prkar1a, Proca1, Prodh, Prrt1, Prrt2, Prss1, Prss2, Prss3, Prss50, Psat1, Psmb1, Psmd10, Psmd4, Psmg1, Pstpip1, Ptdss1, Ptk7, Ptpn11, Ptpn12, Ptprf, Ptprn2, Ptprr, Purg, Pyroxd2, Qtrt2,
Rab27a, Rab3gap1, Rabgap1l, Rag1, Ralgapb, Rapgef3, Rapgef4, Rapgef6, Rasl12, Rbms2, Reck, Recql5, Rem1, Rex1bd, Rftn2, Rgma, Rgs11, Rhobtb1, Rhoh, Rhoj, Rimklb, Rln1, Rnf215, Rnf216, Rnf32,
Rnf43, Robo2, Robo3, Rps25, Rps6kc1, Rrm1, Rsph3a, Rsph3b, Rtn1, Rufy3, Runx1t1, S100b, Sall4, Samd7, Samd9l, Sap30bp, Scimp, Scn11a, Scn9a, Sctr, Sec13, Sec31b, Sel1l, Sema6c, Sephs1,
Serpinb9, Serpinb9b, Serpinb9c, Serpinb9d, Serpinb9e, Serpinb9f, Serpinb9g, Serpinb9h, Serpini2, Sez6l2, Sgk1, Sgk2, Sgpp1, Sgsh, Sh3pxd2a, Shank3, Shb, Shroom1, Sis, Slc15a3, Slc17a1, Slc1a6, Slc1a7, Slc20a2, Slc22a1,
Slc25a27, Slc25a42, Slc35f4, Slc46a3, Slc6a7, Slc7a13, Slfn1, Slfn2, Slfn3, Slfn4, Slfn8, Slfn9, Slitrk5, Smap2, Smg1, Smo, Snd1, Sned1, Sort1, Sox13, Spag6l, Spmip8, Spock3, Srbd1, Srgap2,
Srm, Srrm3, Srsf5, St6galnac6, Stambp, Stat2, Stau2, Sting1, Stk26, Stk32c, Sun3, Sun5, Syne1, Syne2, Syngap1, Tagln3, Taok2, Tas2r103, Tas2r109, Tas2r110, Tas2r113, Tas2r115, Tas2r116, Tas2r117, Tas2r119,
Tas2r123, Tas2r125, Tas2r129, Tas2r130, Tas2r137, Tas2r140, Taz, Tbc1d10a, Tbc1d2b, Tbc1d31, Tbkbp1, Tcf4, Tecpr1, Tfeb, Tgm1, Thap7, Thsd7b, Tiam2, Tlcd4, Tle4, Tmco4, Tmem106a, Tmem126a, Tmem185a, Tmem19,
Tmem200b, Tmem240, Tmem263, Tmem273, Tmem39b, Tmem44, Tmem45b, Tmem69, Tmem74b, Tmem9, Tmem94, Tmprss3, Tnfrsf14, Tnfrsf25, Tnfrsf9, Tnrc6a, Traf1, Traf5, Trank1, Trim17, Triml2, Triqk, Trmt2b, Try10, Try4,
Try5, Tshz2, Tubg2, Tut7, Txk, Uba1, Ubac2, Ubr4, Ushbp1, Usp11, Usp32, Usp9y, Vash1, Vip, Vstm4, Vtcn1, Wdr86, Whrn, Wipf2, Xaf1, Yme1l1, Ypel4, Zbtb45, Zbtb46, Zbtb7c,
Zfhx3, Zfp382, Zfp608, Zfp64, Zfp652, Zfp672, Zfp853, Zfy1, Zfy2, Zmpste24

Transcription factor: Hoxb3 (homeobox B3)
